Organism: Mus musculus
Source: miEAA, GO Annotations indirect mature

microRNAs (4):
mmu-miR-133a-3p mmu-miR-1942 mmu-miR-342-3p mmu-miR-377-3p

microRNA set: negative regulation of syncytium formation by plasma membrane fusion (GO:0034242)
